PFOCR Pathway Figure Associations 2023
Organism: Homo sapiens
Source: Harmonizome

BAD, CDC25A, JAK1, JAK3 (PMC2040031__F1; INTERLINKING INTERLEUKIN-7 (Pathway Figure Optical Character Recognition, ))
APC, MYD88, TLR4 (PMC2810084__F7; TLR4 signaling in effector CD4+ T cells regulates TCR activation and experimental colitis in mice (Pathway Figure Optical Character Recognition, ))
CS, EXT1, EXT2, EXTL2, GAL (PMC209410__F1; The EXT proteins and HS biosynthesis (Pathway Figure Optical Character Recognition, ))
OGT, PDK1, SP1, STAT3 (PMC2820748__F6; Sites within the early steps of the insulin signaling pathway affected by OGT and O-GlcNAcylation (Pathway Figure Optical Character Recognition, ))
EGFR, NODAL, SMAD2, SMAD3, SMAD4 (PMC140192__F7; Epidermal growth factor signaling via Ras controls the Smad transcriptional co-repressor TGIF (Pathway Figure Optical Character Recognition, ))
CPT1A, FASN, HK1, HK2, PDK1 (PMC2651582__F1; Metabolic reprogramming in tumor cells (Pathway Figure Optical Character Recognition, ))
DGAT1, DGAT2, LPA, PC (PMC3012625__F6; Numbers of reads in the non-normalized and normalized 454 sequence analysis for genes encoding enzymes in the fatty acid and TAG biosynthetic pathways in bitter melon seeds (Pathway Figure Optical Character Recognition, ))
ELF3, EPRS1, GAPDH (PMC2860598__F4; Control of the IFNG axis and the GAIT paradigm of translational silencing (Pathway Figure Optical Character Recognition, ))
APAF1, BCL2, BID (PMC1774279__F1; Two major intracellular pathways cause apoptosis (Pathway Figure Optical Character Recognition, ))
TLR2, TLR4, TRAF6 (PMC1449671__F4; Conservation of the NFKB signaling pathway from horseshoe crab to human (Pathway Figure Optical Character Recognition, ))
BAX, BID, CASP3, CASP8, CASP9 (PMC2527273__F2; The signaling pathway of Type II, FasL signaling-induced apoptosis, adapted from Bagci et al (Pathway Figure Optical Character Recognition, ))
ATR, MYD88, NLRP3 (PMC3218743__F2; Inflammation in the gouty joint (Pathway Figure Optical Character Recognition, ))
FOXO1, GCK, IGF1, INSR, IRS2, PDPK1 (PMC1716221__F1; Dominant role for glucose in B cell compensation of insulin resistance (Pathway Figure Optical Character Recognition, ))
EEF2, GSK3B, MTOR (PMC2576557__F10; Schematic diagram showing the pathway involved in high glucose- and high insulin-induced extracellular matrix protein synthesis mediated by GSK3B and eIF2BE (Pathway Figure Optical Character Recognition, ))
GPAT4, LPA, MAG (PMC2992267__F8; A schematic model showing the proposed biosynthetic pathway for cutin (Pathway Figure Optical Character Recognition, ))
BTK, INSR, PTEN (PMC2910227__F3; Cellular Functions of Transient Receptor Potential channels (Pathway Figure Optical Character Recognition, ))
CILK1, MME, PSD (PMC3249073__F1; PtdEtn synthesis pathways in Plasmodium and yeast (Pathway Figure Optical Character Recognition, ))
IL1R1, MUC5AC, PGF (PMC2756474__F7; CREB Mediates Prostaglandin F2Alpha-Induced MUC5AC Overexpression (Pathway Figure Optical Character Recognition, ))
AR, FAS, FASN, FBL, FES, FOS (PMC3169412__F1; Fatty-acid biosynthetic pathway for R (Pathway Figure Optical Character Recognition, ))
C2, C3, CS (PMC3243341__F3; Conversion of major constituents in the stem cuticular wax biosynthetic pathway (Pathway Figure Optical Character Recognition, ))
DHODH, OMP, UPRT (PMC2937452__F1; Model of pyrimidine synthesis and salvage pathways in Toxoplasma gondii (Pathway Figure Optical Character Recognition, ))
C2, C3, C4A, C4B, MASP1 (PMC1769518__F1; Complement system consists of about 30 proteins that can be activated by 3 different cascades (Pathway Figure Optical Character Recognition, ))
ATM, BRCA1, HERC2, MDC1, RNF168, RNF8 (PMC2989631__F1; DNA damage response (DDR) pathway (Pathway Figure Optical Character Recognition, ))
CRP, PTS, PVR (PMC2883603__F4; Carbon Assimilation Network in Escherichia coli Is Densely Connected and Largely Sign-Determined by Directions of Metabolic Fluxes (Pathway Figure Optical Character Recognition, ))
FEN1, PCNA, POLB, XRCC1 (PMC3196283__F1; BER pathways BER is initiated by a damage specific DNA glycosylase and APE1 that excise the damaged base and incise the arising abasic site, respectively generating a DNA single strand break with a 5'-sugar phosphate (Pathway Figure Optical Character Recognition, ))
APAF1, BID, FADD, RAC1, TRADD, TRAF2 (PMC2584013__F23; TNF-induced and ROS-dependent events in target cells: the role of JNK activation in mediating cell death (Pathway Figure Optical Character Recognition, ))
CDC25A, CDK2, CDK4, SMAD2, SMAD4 (PMC139433__F2; Cell cycle arrest by transforming growth factor (TGF)B and their deregulation in cancer (Pathway Figure Optical Character Recognition, ))
MTOR, TSC1, TSC2 (PMC3228224__F1; Pathways involved in mTOR signaling.Abbreviations: mTOR, mammalian target of rapamycin; PI3K, phosphoinositide 3-kinase; TSC, tuberous sclerosis.Adapted from: Kopelovich L, Fay JR, Sigman CC, Crowell JA (Pathway Figure Optical Character Recognition, ))
CCL5, CD4, CR1, CR2, TLR9 (PMC3175613__F3; Proposed in vivo innate and adaptive immune responses to AAV vectors (Pathway Figure Optical Character Recognition, ))
BID, FADD, XIAP (PMC2943859__F5; Death receptor signaling and its interdigitation with the mitochondrial pathway of apoptosis (Pathway Figure Optical Character Recognition, ))
